Organism: Homo sapiens
Source: Human Phenotype Ontology gene annotations

Genes with this phenotype in their diseases (1):
- SCN4A (sodium voltage-gated channel alpha subunit 4): hyperkalemic periodic paralysis (OMIM:170500)

Phenotype: Hyperkalemia while symptomatic
Increased concentration of potassium in the blood circulation specifically measured during a disease flareup, attack, or exacerbation.
Identifier: HP:6000833
Synonyms: Hyperkalemia during attack
Parent terms: is a Abnormal circulating potassium concentration
